Organism: Homo sapiens
Source: miEAA, NPInter mature

microRNAs (62):
hsa-miR-378b, hsa-miR-584-5p, hsa-miR-1184, hsa-miR-34c-3p, hsa-miR-1237-3p, hsa-miR-497-3p, hsa-miR-371a-3p, hsa-miR-15b-3p, hsa-miR-1297, hsa-miR-218-1-3p, hsa-miR-214-3p, hsa-miR-2053, hsa-miR-4272, hsa-miR-200b-3p, hsa-miR-7-1-3p, hsa-miR-378c, hsa-miR-649, hsa-miR-298, hsa-miR-377-3p, hsa-miR-449a, hsa-miR-23a-3p, hsa-miR-3145-3p, hsa-miR-708-3p, hsa-miR-34b-3p, hsa-miR-7-2-3p,
hsa-miR-4465, hsa-miR-548l, hsa-miR-378a-3p, hsa-miR-154-3p, hsa-miR-449b-3p, hsa-miR-490-3p, hsa-miR-422a, hsa-miR-1245a, hsa-miR-136-3p, hsa-miR-4325, hsa-miR-670-3p, hsa-miR-218-2-3p, hsa-miR-922, hsa-miR-1305, hsa-miR-524-3p, hsa-miR-26b-3p, hsa-miR-940, hsa-miR-659-3p, hsa-miR-548d-3p, hsa-miR-34a-3p, hsa-miR-23c, hsa-miR-26a-2-3p, hsa-miR-487a-3p, hsa-miR-342-3p, hsa-miR-449c-3p,
hsa-miR-130a-3p, hsa-miR-4307, hsa-miR-498-5p, hsa-miR-23b-3p, hsa-miR-141-3p, hsa-miR-1279, hsa-miR-495-3p, hsa-miR-3142, hsa-miR-200a-3p, hsa-miR-452-3p, hsa-miR-1243, hsa-miR-548k

microRNA set: JAG1
